Gene list: split-hand/foot malformation
Organism: Homo sapiens
Source: Enrichr library OMIM Expanded
Set type: genes associated with a disease
Resource: http://www.omim.org/downloads

Genes (85):
- ADCY1 (adenylate cyclase 1)
- ADCY2 (adenylate cyclase 2)
- ADCY5 (adenylate cyclase 5)
- ADORA2A (adenosine A2a receptor)
- ADRB2 (adrenoceptor beta 2)
- AHR (aryl hydrocarbon receptor)
- AIP (AHR interacting HSP90 co-chaperone)
- AKAP13 (A-kinase anchoring protein 13)
- APC (APC regulator of Wnt signaling pathway)
- ARHGEF4 (Rho guanine nucleotide exchange factor 4)
- ARNT (aryl hydrocarbon receptor nuclear translocator)
- AXIN2 (axin 2)
- BUB1 (BUB1 mitotic checkpoint serine/threonine kinase)
- CAV1 (caveolin 1)
- CAV3 (caveolin 3)
- CCND1 (cyclin D1)
- CDK1 (cyclin dependent kinase 1)
- CDX2 (caudal type homeobox 2)
- CEBPA (CCAAT enhancer binding protein alpha)
- CGA (glycoprotein hormones, alpha polypeptide)
- CREB1 (cAMP responsive element binding protein 1)
- CREBBP (CREB binding lysine acetyltransferase)
- CRHR1 (corticotropin releasing hormone receptor 1)
- CSNK2A1 (casein kinase 2 alpha 1)
- CSNK2A2 (casein kinase 2 alpha 2)
- CTBP1 (C-terminal binding protein 1)
- CTNNB1 (catenin beta 1)
- CXCR2 (C-X-C motif chemokine receptor 2)
- DRD1 (dopamine receptor D1)
- DRD2 (dopamine receptor D2)
- EGFR (epidermal growth factor receptor)
- EP300 (EP300 lysine acetyltransferase)
- FOS (Fos proto-oncogene, AP-1 transcription factor subunit)
- FUS (FUS DNA/RNA binding protein)
- GIPC1 (GIPC PDZ domain containing family member 1)
- GNAI2 (G protein subunit alpha i2)
- GNAQ (G protein subunit alpha q)
- GNAS (GNAS complex locus)
- GTF2B (general transcription factor IIB)
- HDAC2 (histone deacetylase 2)
- HMGA2 (high mobility group AT-hook 2)
- HNF1A (HNF1 homeobox A)
- HNF1B (HNF1 homeobox B)
- HNF4A (hepatocyte nuclear factor 4 alpha)
- HSP90AA1 (heat shock protein 90 alpha family class A member 1)
- IGF1R (insulin like growth factor 1 receptor)
- IQGAP1 (IQ motif containing GTPase activating protein 1)
- JAK1 (Janus kinase 1)
- JAK2 (Janus kinase 2)
- KPNA2 (karyopherin subunit alpha 2)
- LHB (luteinizing hormone subunit beta)
- LHCGR (luteinizing hormone/choriogonadotropin receptor)
- MEN1 (menin 1)
- NCOR2 (nuclear receptor corepressor 2)
- NFKB1 (nuclear factor kappa B subunit 1)
- NHERF1 (NHERF family PDZ scaffold protein 1)
- NR2F1 (nuclear receptor subfamily 2 group F member 1)
- OPRD1 (opioid receptor delta 1)
- PIK3R1 (phosphoinositide-3-kinase regulatory subunit 1)
- PLAG1 (PLAG1 zinc finger)
- POU2F1 (POU class 2 homeobox 1)
- PPARA (peroxisome proliferator activated receptor alpha)
- PPP2CA (protein phosphatase 2 catalytic subunit alpha)
- PRKACA (protein kinase cAMP-activated catalytic subunit alpha)
- PTGIR (prostaglandin I2 receptor)
- PTK2 (protein tyrosine kinase 2)
- PTPN13 (protein tyrosine phosphatase non-receptor type 13)
- PTPRK (protein tyrosine phosphatase receptor type K)
- PTPRU (protein tyrosine phosphatase receptor type U)
- RELA (RELA proto-oncogene, NF-kB subunit)
- RGS18 (regulator of G protein signaling 18)
- SEM1 (SEM1 26S proteasome subunit)
- SHFLD2 (Split-hand/foot malformation with long deficiency 2)
- SHFLD3 (Split-hand/foot malformation with long bone deficiency 3)
- SHFM2 (split hand/foot malformation (ectrodactyly) type 2)
- SHFM3 (Split-hand/foot malformation 3)
- SHFM5 (split hand/foot malformation (ectrodactyly) type 5)
- SMAD1 (SMAD family member 1)
- STAT3 (signal transducer and activator of transcription 3)
- TFAP2A (transcription factor AP-2 alpha)
- THRA (thyroid hormone receptor alpha)
- TP63 (tumor protein p63)
- TSHB (thyroid stimulating hormone subunit beta)
- TSHR (thyroid stimulating hormone receptor)
- VIPR1 (vasoactive intestinal peptide receptor 1)
